Organism: Caenorhabditis elegans
Source: Alliance of Genome Resources disease annotations
Evidence codes: IEA electronic annotation

Associated genes (1):
- dyn-1 (Dynamin): implicated via orthology, IEA based on DNM1 (Hsa), Dnm1 (Mmu)

Disease: developmental and epileptic encephalopathy 31A
A developmental and epileptic encephalopathy characterized by onset in the first months or years of life of refractory seizures and global developmental delay from early infancy that has material basis in heterozygous mutation in the DNM1 gene on chromosome 9q34.
Identifier: DOID:0080437
Synonyms: DEE31; DEE31A; developmental and epileptic encephalopathy 31; developmental and epileptic encephalopathy 31A, autosomal dominant; early infantile epileptic encephalopathy 31; EIEE31
Parent terms: is a early infantile epileptic encephalopathy; is a autosomal dominant disease; is a developmental and epileptic encephalopathy
